Organism: Homo sapiens
Source: Enrichr library Rummagene signatures
Set type: gene sets mined from supplementary tables of open-access papers
Resource: https://rummagene.com/

Labelled up (44):
- DPP4 (dipeptidyl peptidase 4)
- CYP2C19 (cytochrome P450 family 2 subfamily C member 19)
- ALG13 (ALG13 UDP-N-acetylglucosaminyltransferase subunit)
- HHIPL2 (HHIP like 2)
- SEPTIN5 (septin 5)
- TENM4 (teneurin transmembrane protein 4)
- FOXS1 (forkhead box S1)
- CCS (copper chaperone for superoxide dismutase)
- CHPT1 (choline phosphotransferase 1)
- PLD4 (phospholipase D family member 4)
- CYP1A1 (cytochrome P450 family 1 subfamily A member 1)
- SYCE1 (synaptonemal complex central element protein 1)
- EFHB (EF-hand domain family member B)
- CYP2C9 (cytochrome P450 family 2 subfamily C member 9)
- SNPH (syntaphilin)
- ISG15 (ISG15 ubiquitin like modifier)
- KSR1 (kinase suppressor of ras 1)
- ANXA13 (annexin A13)
- FGF1 (fibroblast growth factor 1)
- MX1 (MX dynamin like GTPase 1)
- BASP1 (brain abundant membrane attached signal protein 1)
- ACADSB (acyl-CoA dehydrogenase short/branched chain)
- THRSP (thyroid hormone responsive)
- ZNF24 (zinc finger protein 24)
- ASPH (aspartate beta-hydroxylase)
- XDH (xanthine dehydrogenase)
- A2M (alpha-2-macroglobulin)
- PSMB8 (proteasome 20S subunit beta 8)
- ADRB3 (adrenoceptor beta 3)
- FBXO44 (F-box protein 44)
- CYP2C18 (cytochrome P450 family 2 subfamily C member 18)
- HACL1 (2-hydroxyacyl-CoA lyase 1)
- LILRA5 (leukocyte immunoglobulin like receptor A5)
- MMP19 (matrix metallopeptidase 19)
- TMEM135 (transmembrane protein 135)
- MX2 (MX dynamin like GTPase 2)
- KCNK12 (potassium two pore domain channel subfamily K member 12)
- RNF213 (ring finger protein 213)
- FUT1 (fucosyltransferase 1 (H blood group))
- PTGR1 (prostaglandin reductase 1)
- SERPINB8 (serpin family B member 8)
- SELPLG (selectin P ligand)
- SLC6A14 (solute carrier family 6 member 14)
- SORT1 (sortilin 1)

Gene list: PMC2949829-1746-6148-6-44-S1.XLS-OS Vs CTR3-Genes Up-Regulated In PO Treated Animals Compared Versus Control Group 3 CTR3
Study: PMC2949829
